# positive regulation of toll-like receptor 2 signaling pathway (GO:0034137)

Organism: Rattus norvegicus
Source: miEAA, GO Annotations indirect mature

microRNAs (1):
rno-miR-141-3p
